neuromuscular process controlling posture
Gallus gallus, Gene Ontology annotations

Any process in which an organism voluntarily modulates its posture, the alignment of its anatomical parts.

Identifier: GO:0050884
Synonyms: regulation of posture
Parent terms: is a neuromuscular process
Aspect: biological process
Evidence codes: IEA electronic annotation

Genes annotated directly (1):
- CNTNAP1 (contactin associated protein 1): involved in, IEA
